Organism: Homo sapiens
Source: Enrichr
Each entry lists genes read from a pathway figure of a published paper.

## PMC6908425 F2
Genes: RPIA, MAL, RPE, CIT, SDHC

## PMC3695482 F2
Genes: XRCC4, MRE11, ATM, BRCA1, BRCA2, PALB2, RAD50

## PMC3695728 F2
Genes: MARCKS, BAD, FOS, BAX, GAB1, PLCG1, GRB2

## PMC4085722 F2
Genes: APP, FBXW7, APC, CDH1, FBXO2, MDM2

## PMC3696647 F7
Genes: RBM4, RHEB, TSC2, TSC1, EIF4E2, MTOR

## PMC3696710 F1
Genes: GSK3B, SMO, GAS1, SUFU, GLI3

## PMC3696739 F3
Genes: AR, BMP4, MMP2, MSX2, BMPR1A

## PMC3697783 F8
Genes: PROC, APC, SMAD4, LRP6, LRP5, NLK

## PMC7513299 F1
Genes: MMP2, CDH1, HGF, IGF1, CD44

## PMC3698571 F2
Genes: CD40, LAG3, APC, CD28, BTLA, CTLA4, CD27

## PMC3699383 F1
Genes: BAD, XIAP, BAX, FADD, BID

## PMC3700727 F1
Genes: TF, TRF, ARNT, CYP1A1, AHR, CYP1B1

## PMC3701138 F1
Genes: RYK, CDH2, LRP6, RHO, LRP5, ROR2

## PMC3701522 F1
Genes: UNK, GSK3B, APC, DAAM1, CDC42

## PMC3701596 F3
Genes: HP, UBA2, TRAF2, ATF6, VIP, SVIP, ATF4, COPE

## PMC3701722 F1
Genes: ULK1, MTOR, ATG5, ATG13, ATG12

## PMC3702256 F1
Genes: CDC45, ATM, TP53, TTK, MCM2, SKP2, SMC3

## PMC3702291 F7
Genes: APC, BAD, STAT3, CDH1, CDK2, SKP2

## PMC3749695 F8
Genes: G6PD, RHEB, PRX, KEAP1, G6PDX, PTEN, TSC2, TSC1

## PMC3703536 F1
Genes: TLR2, MYD88, TOLLIP, TRAF6, TLR9, TIRAP, TLR4

## PMC3997957 F1
Genes: CDKN2A, CDK6, CDK4, CDK1, MDM2

## PMC3705329 F1
Genes: TF, SMAD4, TRF, TFR2, HFE, BMP6

## PMC3705551 F2
Genes: LDHA, MAL, SLC5A1, CIT, CS

## PMC7527296 F1
Genes: ACE2, ADAM17, STAT3, TMPRSS2, IL6R, HBEGF, EGFR

## PMC3706794 F8
Genes: WNT10B, GSK3B, CD36, MEST, MSC

## PMC3706831 F5
Genes: CTSK, FADD, NES, CD14, KIN

## PMC3706840 F8
Genes: JUN, PAK1, MMP1, MMP2, MMP3, MMP1A, JAK2

## PMC3707895 F6
Genes: TH, FGFR1, DCX, FGF2, NGF

## PMC3707951 F3
Genes: RYR2, RYR1, S100A1, S100A4, GC, S100A9, S100A8

## PMC3708280 F1
Genes: BMP4, SHH, WNT3A, WNT7A, WNT1

## PMC5431483 F1
Genes: GSK3B, RHEB, PTEN, TSC2, TSC1

## PMC6359724 F1
Genes: FH, USP8, WSB1, UCHL1, USP20, FLNB

## PMC3709783 F6
Genes: DDB2, ERCC1, ERCC4, ERCC5, ERCC3, XPA, XPC

## PMC3710993 F1
Genes: GSK3B, RHEB, PTEN, TSC1, RICTOR

## PMC3711071 F1
Genes: ULK2, TSC2, ULK1, TSC1, XPC, MTOR

## PMC3711381 F1
Genes: EGF, BDNF, ELK1, EGFR, RAF1

## PMC3712075 F6
Genes: CPT1A, NPY, BSX, CPT1C, AGRP

## PMC3712188 F2
Genes: RHEB, MLST8, TSC2, ULK1, TSC1, ATG13

## PMC3712731 F4
Genes: EGF, CDC37, LRIG1, PLCG1, EGFR

## PMC3712869 F4
Genes: BMP4, SHH, SMO, FOXF1, SRF, GLI2, FOXL1


Collection: PFOCR Pathways 2023
